GO term: protein-DNA covalent cross-linking repair
Species: Bos taurus
Database: Gene Ontology annotations
Description: The removal of covalent cross-link between DNA and a protein.
Identifier: GO:0106300
Synonyms: resolution of protein-DNA covalent cross-linking
Parent terms: is a DNA repair
Aspect: biological process
Evidence codes: IBA biological aspect of ancestor; IEA electronic annotation; ISS sequence or structural similarity

Genes annotated directly (5):
- BRIP1 (BRCA1 interacting helicase 1): involved in, IEA
- FAM111B (FAM111 trypsin like peptidase B): involved in, IBA
- SPRTN (SprT-like N-terminal domain): involved in, ISS; IBA; IEA
- VCP (valosin containing protein): involved in, IEA; ISS
- HMCES (5-hydroxymethylcytosine binding, ES cell specific): involved in, IEA
